# protein localization to centrosome

Organism: Homo sapiens
Source: miEAA, miRPathDB GO Biological process mature

microRNAs (1):
hsa-miR-155-5p
